GO term: regulation of triglyceride biosynthetic process
Species: Macaca mulatta
Database: Gene Ontology annotations
Description: Any process that modulates the rate, frequency, or extent of triglyceride biosynthesis. Triglyceride biosynthesis is the collection of chemical reactions and pathways resulting in the formation of triglyceride, any triester of glycerol.
Identifier: GO:0010866
Synonyms: regulation of triacylglycerol biosynthetic process
Parent terms: is a regulation of lipid biosynthetic process; is a regulation of triglyceride metabolic process
Regulates: regulates triglyceride biosynthetic process
Child terms with annotated genes: positive regulation of triglyceride biosynthetic process (9); negative regulation of triglyceride biosynthetic process (3)
Aspect: biological process
Evidence codes: IEA electronic annotation

Genes annotated directly (2):
- THRSP (thyroid hormone responsive): involved in, IEA
- C3 (complement C3): involved in, IEA

Further genes annotated to more specific terms (12):
CNEP1R1 KAT5 LDLR NR1H2 NR1H3 PLIN5 SCARB1 SIK1 SIRT1 SLC27A1 SREBF1 TMX1
